Protoporphyrinogen oxidase (PPOX)
Therapeutic Target Database, successful target

Gene: PPOX
Synonyms: PPO
EC number: EC 1.3.3.4
Function: Catalyzes the 6-electron oxidation of protoporphyrinogen-IX to form protoporphyrin-IX.

Drugs by highest clinical status
Approved: Aminolevulinic Acid Hydrochloride (modulator)
